Organism: Homo sapiens
Source: Harmonizome dataset Pathway Commons Protein-Protein Interactions
Set type: interacting protein
Association: protein-protein associations from low-throughput or high-throughput protein-protein interaction data
Measurement: association by data aggregation

Genes (3):
APP, FBXO38, SUMO1

Gene set: KLF7
Kruppel-like factor 7 (ubiquitous). The protein encoded by this gene is a member of the Kruppel-like transcriptional regulator family. Members in this family regulate cell proliferation, differentiation and survival and contain three C2H2 zinc fingers at the C-terminus that mediate binding to GC-rich sites. This protein may contribute to the progression of type 2 diabetes by inhibiting insulin expression and secretion in pancreatic beta-cells and by deregulating adipocytokine secretion in adipocytes. A pseudogene of this gene is located on the long arm of chromosome 3. Alternative splicing results in multiple transcript variants. [provided by RefSeq, Aug 2012] (NCBI Entrez Gene Database, 8609)
Link: http://www.ncbi.nlm.nih.gov/gene/8609
